# 2-Methylbutyryl-CoA Dehydrogenase Deficiency

Organism: Homo sapiens
Source: Rat Genome Database disease ontology annotations
Evidence codes: EXP inferred from experiment; IAGP association of genotype and phenotype

Genes annotated directly (1):
- ACADSB (acyl-CoA dehydrogenase short/branched chain): EXP from CTD; IAGP from ClinVar; IAGP from OMIM; 9 more

Identifier: DOID:9003149
Synonyms: 2-MBCD Deficiency; 2-methylbutyric aciduria; 2-Methylbutyryl-Coenzyme A Dehydrogenase Deficiency; 2-Methylbutyryl Glycinuria; DEFICIENCY OF 2-METHYLBUTYRYL-COA DEHYDROGENASE; SBCADD
Parent terms: is a amino acid metabolic disorder
